positive regulation of vitellogenesis
Caenorhabditis elegans, Gene Ontology annotations

Any process that activates or increases the frequency, rate or extent of vitellogenesis.

Identifier: GO:1903188
Synonyms: positive regulation of yolk production; up regulation of vitellogenesis; up regulation of yolk production; up-regulation of vitellogenesis; up-regulation of yolk production; upregulation of vitellogenesis
Parent terms: is a positive regulation of cellular component organization; is a positive regulation of multicellular organismal process; is a regulation of vitellogenesis
Regulates: positively regulates vitellogenesis
Aspect: biological process
Evidence codes: IMP mutant phenotype

Genes annotated directly (5):
- lin-29 (C2H2-type domain-containing protein;Zinc finger transcription factor lin-29): involved in, IMP (occurs in hypodermis) PMID:27401555
- cpl-1 (Cathepsin L-like): involved in, IMP PMID:15456850; IMP PMID:24829385
- pqm-1 (Zinc finger transcription factor pqm-1): involved in, IMP (happens during response to hypoxia) PMID:33009389
- cpi-2 (Cystatin cpi-2): involved in, IMP PMID:16857685
- sgk-1 (Serine/threonine-protein kinase sgk-1): involved in, IMP (occurs in intestine) PMID:27401555
